GSDMA (Homo sapiens): relations recorded in curated interaction databases

GSDMA interacts with ADIPOR2 (BioGRID) [PMID 35993436]; AGPAT1 (BioGRID) [PMID 33961781]; AMTN (BioGRID) [PMID 33961781]; ANXA2 (BioGRID) [PMID 24981860]; APIP (BioGRID) [PMID 33961781]; APOC1 (IntAct/BioGRID) [PMID 32296183]; APOC2 (BioGRID) [PMID 32296183]; APOC4 (IntAct/BioGRID) [PMID 32296183]; APTX (BioGRID) [PMID 33961781]; ATP6AP2 (BioGRID) [PMID 33961781]; BPHL (BioGRID) [PMID 33961781]; C18orf21 (BioGRID) [PMID 33961781]; C1orf35 (BioGRID) [PMID 33961781]; CAPZB (BioGRID) [PMID 35271311]; CCNC (BioGRID) [PMID 33961781]; CCNF (BioGRID) [PMID 33729478, 36114006]; CCR1 (BioGRID) [PMID 33961781]; CD274 (BioGRID) [PMID 32941674]; CDK15 (BioGRID) [PMID 33961781]; CDSN (BioGRID) [PMID 24981860]; CEP152 (BioGRID) [PMID 24613305]; CFTR (IntAct/BioGRID) [PMID 26618866]; CUL4A (BioGRID) [PMID 32235678]; CYLD (BioGRID) [PMID 27591049]; DDX19B (IntAct/BioGRID) [PMID 28514442].
GSDMA interacts with DDX39B (BioGRID) [PMID 32989256]; DSC1 (BioGRID) [PMID 24981860]; DYRK3 (IntAct/BioGRID) [PMID 32707033]; ERCC3 (BioGRID) [PMID 33961781]; ESR2 (BioGRID) [PMID 29509190]; FANCD2 (BioGRID) [PMID 31180492]; FANCG (BioGRID) [PMID 33961781]; FASTK (IntAct/BioGRID) [PMID 32707033]; FOXH1 (IntAct/BioGRID) [PMID 25609649]; FTH1 (BioGRID) [PMID 33961781]; GABPA (BioGRID) [PMID 33961781]; GGCT (BioGRID) [PMID 24981860]; GOT1 (BioGRID) [PMID 33961781]; GSKIP (BioGRID) [PMID 33961781]; HCN1 (BioGRID) [PMID 33961781]; HES4 (BioGRID) [PMID 33961781]; HSPA8 (BioGRID) [PMID 32687490]; IFI16 (BioGRID) [PMID 25693804]; IFNA4 (BioGRID) [PMID 33961781]; KLHL11 (BioGRID) [PMID 33961781]; LOXL2 (BioGRID) [PMID 31409639]; LRRK2 (IntAct) [PMID 31046837]; LUCAT1 (BioGRID) [PMID 30690837]; MBNL1 (BioGRID) [PMID 33961781]; MCM2 (BioGRID) [PMID 25963833].
GSDMA interacts with MOGAT3 (BioGRID) [PMID 33961781]; MYC (BioGRID) [PMID 29467282]; MYCBPAP (BioGRID) [PMID 33961781]; NDST2 (BioGRID) [PMID 33961781]; NDUFS5 (BioGRID) [PMID 33961781]; NRSN1 (BioGRID) [PMID 33961781]; NUDT3 (BioGRID) [PMID 33961781]; OR2A4 (BioGRID) [PMID 33961781]; PCOLCE2 (BioGRID) [PMID 33961781]; PHF11 (BioGRID) [PMID 33961781]; PIGT (BioGRID) [PMID 33961781]; PINK1 (BioGRID) [PMID 33961781]; PPP2R2B (BioGRID) [PMID 33961781]; PRKN (BioGRID) [PMID 24244333]; PRSS16 (BioGRID) [PMID 33961781]; PTDSS1 (BioGRID) [PMID 33961781]; RBM42 (BioGRID) [PMID 33961781]; RHBDD1 (BioGRID) [PMID 33961781]; RIPPLY3 (BioGRID) [PMID 33961781]; RNF115 (BioGRID) [PMID 33961781]; SARAF (BioGRID) [PMID 33961781]; SFR1 (BioGRID) [PMID 33961781]; SH2D3A (BioGRID) [PMID 33961781]; SPRR2E (BioGRID) [PMID 24981860]; SSUH2 (BioGRID) [PMID 33961781].
GSDMA interacts with ST7 (BioGRID) [PMID 33961781]; ST8SIA1 (BioGRID) [PMID 33961781]; STX17 (BioGRID) [PMID 33961781]; SUZ12 (BioGRID) [PMID 24457600]; TAF15 (BioGRID) [PMID 29884807]; TBC1D22B (IntAct/BioGRID) [PMID 28514442, 33961781]; TEFM (BioGRID) [PMID 33961781]; TGM3 (BioGRID) [PMID 24981860]; THAP10 (BioGRID) [PMID 33961781]; TNIP1 (BioGRID) [PMID 36898370]; TRIM11 (BioGRID) [PMID 34767673]; TSPAN6 (BioGRID) [PMID 33961781]; UBQLN2 (BioGRID) [PMID 30442662]; UPK1A (BioGRID) [PMID 33961781]; VWA3B (BioGRID) [PMID 33961781]; WRAP73 (IntAct/BioGRID) [PMID 24981860]; ZC3HC1 (BioGRID) [PMID 33961781]; ZIC1 (IntAct/BioGRID) [PMID 28514442, 33961781]; ZNF598 (BioGRID) [PMID 28685749]; ZSCAN12 (IntAct/BioGRID) [PMID 28514442, 33961781].